# positive regulation of platelet activation

Organism: Mus musculus
Source: Gene Ontology annotations
Aspect: biological process
Evidence codes: IBA biological aspect of ancestor; IEA electronic annotation; IMP mutant phenotype; ISO sequence orthology; NAS non-traceable author statement

Any process that increases the rate or frequency of platelet activation. Platelet activation is a series of progressive, overlapping events triggered by exposure of the platelets to subendothelial tissue.

Genes annotated directly (14):
- Svep1 (sushi, von Willebrand factor type A, EGF and pentraxin domain containing 1): involved in, IMP PMID:36792666; IEA; ISO
- Gp9 (glycoprotein 9 platelet): involved in, NAS PMID:23336709; IEA; ISO
- Gp1bb (glycoprotein Ib, beta polypeptide): involved in, NAS PMID:23336709; IEA; ISO
- Plek (pleckstrin): involved in, IMP PMID:19190246
- Jak2 (Janus kinase 2): acts upstream of or within, ISO
- Pear1 (platelet endothelial aggregation receptor 1): involved in, IMP PMID:36792666; IEA; ISO
- Gp5 (glycoprotein 5 platelet): involved in, NAS PMID:23336709; IBA; ISO
- Tlr4 (toll-like receptor 4): involved in, IMP PMID:16514062
- Selp (selectin, platelet): involved in, IMP PMID:16514062
- Pla2g4a (phospholipase A2, group IVA (cytosolic, calcium-dependent)): involved in, IEA; ISO
- Gp1ba (glycoprotein 1b, alpha polypeptide): involved in, NAS PMID:23336709; IEA; ISO
- Ptprj (protein tyrosine phosphatase receptor type J): involved in, IMP PMID:19246339
- Pdpn (podoplanin): involved in, ISO
- Flna (filamin, alpha): involved in, NAS PMID:23336709

Complexes and other annotated entities (1):
- Glycoprotein Ib-IX-V-Filamin-A complex: involved in, NAS PMID:23336709

Identifier: GO:0010572
Parent terms: is a regulation of platelet activation; is a positive regulation of cell activation
Regulates: positively regulates platelet activation
